Organism: Homo sapiens
Source: miEAA, miRTarBase mature

microRNAs (1):
- hsa-miR-335-5p

microRNA set: CTRB1
